Organism: Saccharomyces cerevisiae S288C
Source: Gene Ontology annotations
Aspect: biological process
Evidence codes: IEA electronic annotation

Genes annotated directly: involved in, IEA (4):
- AVT5 (amino acid transporter)
- AVT6 (aspartate/glutamate transporter)
- AVT7 (Avt7p)
- FSF1 (Fsf1p)

GO term: L-serine transport
The directed movement of L-serine, the L-enantiomer of 2-amino-3-hydroxypropanoic acid, into, out of or within a cell, or between cells, by means of some agent such as a transporter or pore.
Identifier: GO:0015825
Parent terms: is a L-amino acid transport; is a serine transport
